Organism: Homo sapiens
Source: miEAA, miRTarBase mature

microRNAs (12):
hsa-miR-4708-3p, hsa-miR-5196-5p, hsa-miR-6822-5p, hsa-miR-892c-5p, hsa-miR-9500, hsa-miR-548n, hsa-miR-4735-3p, hsa-miR-18a-5p, hsa-miR-18b-5p, hsa-miR-6750-5p, hsa-miR-4747-5p, hsa-miR-5584-5p

microRNA set: RNLS
